Organism: Danio rerio
Source: Gene Ontology annotations
Aspect: molecular function
Evidence codes: IBA biological aspect of ancestor; IEA electronic annotation; ISS sequence or structural similarity

Genes annotated directly (1):
- cs: enables, IEA; ISS; IBA

GO term: citrate synthase activity
Catalysis of the reaction: acetyl-CoA + H2O + oxaloacetate = citrate + CoA.
Identifier: GO:0036440
Synonyms: citrate (Re)-synthase activity; citrate (Si)-synthase activity
Parent terms: is a acyltransferase activity, acyl groups converted into alkyl on transfer
